# Abnormal Motile Primary Cilium Physiology MP:0008933

Organism: Mus musculus
Source: Enrichr library MGI Mammalian Phenotype Level 4 2024
Set type: genes associated with a phenotype
Resource: http://www.informatics.jax.org/

Genes (9):
Bicc1 Cfap45 Cimap3 Clxn Dnah11 Invs Noto Pierce1 Pierce2
